Set: CEP170
Species: Homo sapiens
Database: Harmonizome dataset NURSA Protein-Protein Interactions
Description: centrosomal protein 170kDa. The product of this gene is a component of the centrosome, a non-membraneous organelle that functions as the major microtubule-organizing center in animal cells. During interphase, the encoded protein localizes to the sub-distal appendages of mature centrioles, which are microtubule-based structures thought to help organize centrosomes. During mitosis, the protein associates with spindle microtubules near the centrosomes. The protein interacts with and is phosphorylated by polo-like kinase 1, and functions in maintaining microtubule organization and cell morphology. The human genome contains a putative transcribed pseudogene. Several alternatively spliced transcript variants of this gene have been found, but the full-length nature of some of these variants has not been determined. [provided by RefSeq, Jul 2008] (NCBI Entrez Gene Database, 9859)
Link: http://www.ncbi.nlm.nih.gov/gene/9859
Set type: interacting protein
Association: protein-protein associations by co-occurrence of proteins in complexes recovered using IP-MS
Measurement: protein complex by immuno-precipitation followed by mass spectrometry

Genes (1):
- WDR62 (WD repeat domain 62)
